Organism: Homo sapiens
Source: DisGeNET, all sources
Class: Finding

Score 0.1 to 0.3 (9):
BCHE, CSF2RA, CSF2RB, MTM1, OAS1, SMPD1, TBCD, HYDIN, TSEN54

Disease: Respiratory failure requiring assisted ventilation
UMLS: C4025279
